Organism: Caenorhabditis elegans
Source: WormEnrichr library GO Biological Process AutoRIF Predicted zscore
Set type: genes predicted for the term from their co-expression with genes already linked to it

Genes (200):
abi-1, acs-13, act-2, aka-1, ani-1, apr-1, apx-1, athp-1, C08F8.3, C27C12.3, C27D9.1, C49F5.6, C50B6.3, C50E3.5, C50F2.2, cbd-1, cdc-25.1, cdc-48.1, cdt-2, ced-3, cey-2, cgh-1, chs-1, cpb-3, cpg-1,
cpg-2, crml-1, cye-1, cyk-4, D1044.6, daf-18, deps-1, dgtr-1, dna-2, dnj-5, drp-1, ect-2, efa-6, egg-1, egg-2, egg-3, egg-6, elli-1, ergo-1, F19B10.5, F23D12.2, F26G1.1, F31F6.1, F31F6.2, F31F6.3,
F33E11.3, F41G3.6, F45F2.10, F46B6.5, F52B5.2, F54E12.2, F55A12.5, F56C9.6, gfat-2, gla-3, gld-3, gld-4, gln-5, glp-1, gls-1, gon-14, gsox-1, gyg-2, H04D03.2, hat-1, hcp-1, hop-1, hpo-40, hrde-1, hsr-9,
icp-1, ifet-1, ima-1, ima-2, imb-2, inpp-4B, isw-1, K09E3.7, K12D12.5, kin-4, klc-1, klp-19, larp-5, lat-1, lex-1, lin-36, lotr-1, M106.2, maco-1, marc-3, mcm-2, meg-1, meg-2, meg-4, memi-1,
memi-2, memi-3, mes-1, mes-4, mex-1, mex-5, mex-6, mip-1, mip-2, mre-11, mrp-4, msh-6, mut-7, nasp-2, nefr-1, nemp-1, nmy-2, nos-1, npp-10, npp-14, npp-3, npp-7, npp-8, npp-9, ntl-2.2,
oma-2, oops-1, orc-1, par-3, pgap-1, picc-1, pig-1, plk-1, plk-3, pold-1, pole-1, pos-1, pqn-59, ptc-1, ptr-2, puf-10, puf-11, puf-3, puf-5, puf-6, puf-7, pup-2, R04D3.3, rbm-26, rcor-1,
rga-3, rict-1, rif-1.1, rme-2, rmh-1, rnp-8, samp-1, scc-1, sel-5, sep-1, snpc-1.2, spn-4, sqv-5, srgp-1, sumv-1, sun-1, sup-17, T07C4.3, T19B4.5, T24D1.3, tbc-2, tcab-1, tim-1, tlk-1, trcs-2,
uba-1, ubxn-6, ufd-3, unc-71, usip-1, usp-4, usp28, W04A8.6, W06B4.1, wago-1, wago-4, wdr-5.3, wee-1.3, xnd-1, Y43E12A.3, Y48G1C.8, Y56A3A.16, Y57A10A.31, Y65A5A.2, Y77E11A.7, zif-1, ztf-20, zwl-1, zyg-11, zyg-12

Gene set: negative regulation of mitotic cell cycle (GO:0045930)
